# regulation of cellular localization (GO:0060341)

Organism: Drosophila melanogaster
Source: FlyEnrichr library GO Biological Process GeneRIF Predicted zscore
Set type: genes predicted for the term from their co-expression with genes already linked to it

Genes (28):
ADD1, chif, chm, Chro, CoRest, CtBP, DCP2, dlp, dx, ed, hang, Ino80, jing, jumu, Mi-2, N, nito, pod1, pon, psq, Ptp69D, pzg, sdk, Set8, Sfmbt,
Tollo, Top2, Wnt5
